Organism: Mus musculus
Source: miEAA, miRWalk GO mature

microRNAs (1):
- mmu-miR-124-3p

microRNA set: GO0050253 retinyl palmitate esterase activity
